# CCAGGGC

Organism: Homo sapiens
Source: miEAA, miRBase Seed family mature

microRNAs (2):
hsa-miR-6837-5p, hsa-miR-4685-5p
